Gene list: Sensitivity/hurt feelings 1950
Species: Homo sapiens
Database: Enrichr library UK Biobank GWAS v1
Set type: genes mapped to variants associated with a trait
Resource: https://www.ukbiobank.ac.uk/tag/gwas/

Genes (38):
TENM2 PTCH1 SIPA1L1 PLEKHM1 CELF4 SLC22A11 CSF1R PRKD1 FAM110B CSMD2 GATA4 GRM8 FAM120AOS ICOS CRHR1 FKBPL PCDH17 MSRA EXD2 KCTD10 DRD2 ZNF804A PTPRD ERI1 KLHL13
FURIN ZNF80 GRIK3 MMAB LRP8 KANSL1 TFAP2B ARL17B DENND1B ANKRD18B XKR6 WNT3 TMX2
